Relations of Homo sapiens SPATA6 in MSigDB transcription factor motif sets, through Pathway Commons

SPATA6 has its expression controlled by ETS2; ETV4; GTF3A; REPIN1; SP1; SPI1; TFAP2C; UBP1.